Disease: chondrosarcoma
Species: Saccharomyces cerevisiae S288C
Database: Alliance of Genome Resources disease annotations
Description: A bone sarcoma that has material basis in cells derived from transformed cells that produce cartilage.
Identifier: DOID:3371
Synonyms: cartilaginous cancer; chondrosarcoma of bone; chondrosarcomas; primary chondrosarcoma of the bone
Parent terms: is a bone sarcoma
Evidence codes: IEA electronic annotation

Associated genes (3):
- CTS2 (putative chitinase): marker via orthology, IEA based on CHI3L1 (Hsa)
- TOR1 (phosphatidylinositol kinase-related protein kinase TOR1): implicated via orthology, IEA based on Mtor (Rno)
- TOR2 (phosphatidylinositol kinase-related protein kinase TOR2): implicated via orthology, IEA based on Mtor (Rno)
